Organism: Caenorhabditis elegans
Source: WormBase anatomy annotations

Genes expressed here (1):
- lgc-35 (Gamma-aminobutyric acid receptor subunit beta): WBPaper00046442

Further genes annotated to more specific terms (64):
nphp-4 gly-2 ins-2 rcan-1 aptf-4 egl-2 unc-103 chn-1 ram-5 mab-3 unc-18 twk-9 flp-18 che-13 che-2 hsp-43 ceh-13 pkd-2 sin-3 klp-6 eff-1 osm-12 osm-5 osm-9 ces-2
atp-2 cho-1 eat-20 eat-4 bbs-5 ida-1 mec-6 bbs-8 dmd-3 cwp-4 ceh-48 cwp-1 nphp-1 mab-23 cwp-5 mab-20 bbs-2 nhr-22 bas-1 unc-130 cwp-3 mab-7 srw-140 flp-6 hlh-10
mab-21 sop-3 arl-6 bbs-1 AH6.3 crim-1 egl-46 ldb-1 lov-1 unc-17 stam-1 tbb-4 cwp-2 arl-13

Structure: ray 2
male sensory organ, second from most anterior.
Identifier: WBbt:0006945
Parent terms: is a ray
Child terms with annotated genes: ray 2 left (64); ray 2 right (64)
